# PMC10248509-Data Sheet 6.CSV--Autophagy AND GSE58294 DE-genes NOT GSE66724 DE-Genes NOT GSE22255 DE-Genes NR4A2

Organism: Homo sapiens
Source: Enrichr library Rummagene transcription factors
Set type: gene sets mined from supplementary tables of open-access papers
Resource: https://rummagene.com/

Genes (104):
- AMBRA1 (autophagy and beclin 1 regulator 1)
- APOL1 (apolipoprotein L1)
- APOL2 (apolipoprotein L2)
- ARSB (arylsulfatase B)
- ATF6 (activating transcription factor 6)
- ATG3 (autophagy related 3)
- ATG4A (autophagy related 4A cysteine peptidase)
- ATG4D (autophagy related 4D cysteine peptidase)
- ATG7 (autophagy related 7)
- ATG9A (autophagy related 9A)
- ATG9B (autophagy related 9B)
- ATIC (5-aminoimidazole-4-carboxamide ribonucleotide formyltransferase/IMP cyclohydrolase)
- BAG1 (BAG cochaperone 1)
- BAX (BCL2 associated X, apoptosis regulator)
- BCL2 (BCL2 apoptosis regulator)
- BCL2L1 (BCL2 like 1)
- BID (BH3 interacting domain death agonist)
- BIRC5 (baculoviral IAP repeat containing 5)
- BIRC6 (baculoviral IAP repeat containing 6)
- CAMKK2 (calcium/calmodulin dependent protein kinase kinase 2)
- CANX (calnexin)
- CAPN1 (calpain 1)
- CAPN10 (calpain 10)
- CAPN2 (calpain 2)
- CAPNS1 (calpain small subunit 1)
- CASP1 (caspase 1)
- CASP4 (caspase 4)
- CASP5 (caspase 5)
- CASP8 (caspase 8)
- CCR2 (C-C motif chemokine receptor 2)
- CD46 (CD46 molecule)
- CDKN2A (cyclin dependent kinase inhibitor 2A)
- CHMP2B (charged multivesicular body protein 2B)
- CHMP4B (charged multivesicular body protein 4B)
- CHMP4BP1 (charged multivesicular body protein 4B pseudogene 1)
- DAPK1 (death associated protein kinase 1)
- DDIT3 (DNA damage inducible transcript 3)
- DNAJB9 (DnaJ heat shock protein family (Hsp40) member B9)
- DRAM1 (DNA damage regulated autophagy modulator 1)
- EDEM1 (ER degradation enhancing alpha-mannosidase like protein 1)
- EIF2AK2 (eukaryotic translation initiation factor 2 alpha kinase 2)
- EIF4G1 (eukaryotic translation initiation factor 4 gamma 1)
- ERBB2 (erb-b2 receptor tyrosine kinase 2)
- ERN1 (endoplasmic reticulum to nucleus signaling 1)
- FADD (Fas associated via death domain)
- FKBP1B (FKBP prolyl isomerase 1B)
- GABARAP (GABA type A receptor-associated protein)
- GABARAPL1 (GABA type A receptor associated protein like 1)
- GABARAPL2 (GABA type A receptor associated protein like 2)
- GABARAPL3 (GABA type A receptor associated protein like 3 (pseudogene))
- GNAI3 (G protein subunit alpha i3)
- HGS (hepatocyte growth factor-regulated tyrosine kinase substrate)
- HIF1A (hypoxia inducible factor 1 subunit alpha)
- HSP90AB1 (heat shock protein 90 alpha family class B member 1)
- HSP90AB3P (heat shock protein 90 alpha family class B member 3, pseudogene)
- HSPA5 (heat shock protein family A (Hsp70) member 5)
- IKBKB (inhibitor of nuclear factor kappa B kinase subunit beta)
- ITPR1 (inositol 1,4,5-trisphosphate receptor type 1)
- KIF5B (kinesin family member 5B)
- LAMP2 (lysosome associated membrane protein 2)
- MAPK8 (mitogen-activated protein kinase 8)
- MAPK9 (mitogen-activated protein kinase 9)
- MTMR14 (myotubularin related protein 14)
- NBR1 (NBR1 autophagy cargo receptor)
- NFE2L2 (NFE2 like bZIP transcription factor 2)
- NFKB1 (nuclear factor kappa B subunit 1)
- NLRC4 (NLR family CARD domain containing 4)
- NPC1 (NPC intracellular cholesterol transporter 1)
- NRG1 (neuregulin 1)
- P4HB (prolyl 4-hydroxylase subunit beta)
- PELP1 (proline, glutamate and leucine rich protein 1)
- PRKAB1 (protein kinase AMP-activated non-catalytic subunit beta 1)
- PRKAR1A (protein kinase cAMP-dependent type I regulatory subunit alpha)
- PRKN (parkin RBR E3 ubiquitin protein ligase)
- PTK6 (protein tyrosine kinase 6)
- RAB11A (RAB11A, member RAS oncogene family)
- RAB24 (RAB24, member RAS oncogene family)
- RAB33B (RAB33B, member RAS oncogene family)
- RAB7A (RAB7A, member RAS oncogene family)
- RAC1 (Rac family small GTPase 1)
- RB1CC1 (RB1 inducible coiled-coil 1)
- RELA (RELA proto-oncogene, NF-kB subunit)
- RGS19 (regulator of G protein signaling 19)
- SERPINA1 (serpin family A member 1)
- SESN2 (sestrin 2)
- SH3GLB1 (SH3 domain containing GRB2 like, endophilin B1)
- SPNS1 (SPNS lysolipid transporter 1, lysophospholipid)
- SQSTM1 (sequestosome 1)
- ST13 (ST13 Hsp70 interacting protein)
- ST13P4 (ST13, Hsp70 interacting protein pseudogene 4)
- ST13P5 (ST13, Hsp70 interacting protein pseudogene 5)
- STK11 (serine/threonine kinase 11)
- TBK1 (TANK binding kinase 1)
- TNFSF10 (TNF superfamily member 10)
- TSC1 (TSC complex subunit 1)
- ULK1 (unc-51 like autophagy activating kinase 1)
- USP10 (ubiquitin specific peptidase 10)
- UVRAG (UV radiation resistance associated)
- VAMP3 (vesicle associated membrane protein 3)
- VAMP7 (vesicle associated membrane protein 7)
- VEGFA (vascular endothelial growth factor A)
- WDFY3 (WD repeat and FYVE domain containing 3)
- WIPI1 (WD repeat domain, phosphoinositide interacting 1)
- ZFYVE1 (zinc finger FYVE-type containing 1)

Study: PMC10248509, GSE58294, GSE66724, GSE22255
